GO term: polyprenal reductase activity
Species: Rattus norvegicus
Database: Gene Ontology annotations
Description: Catalysis of the reaction: ditrans,polycis-polyprenal+ H+ + NADPH = ditrans,polycis-dolichal+ NADP.
Identifier: GO:0160198
Parent terms: is a oxidoreductase activity, acting on the CH-CH group of donors, NAD or NADP as acceptor
Aspect: molecular function
Evidence codes: IBA biological aspect of ancestor; IEA electronic annotation; ISO sequence orthology; ISS sequence or structural similarity

Genes annotated directly (1):
- Srd5a3 (steroid 5 alpha-reductase 3): enables, IEA; ISS; IBA; ISO
